chemical compound accumulation: abnormal (glycine)
Saccharomyces cerevisiae S288C, Saccharomyces Genome Database phenotype annotations

Parent terms: is a chemical compound accumulation: abnormal

Genes whose perturbation gives this phenotype (1):
- GNP1 (glutamine permease GNP1): null, classical genetics, serine, glycine levels in the presence of serine comparable to wt cells grown in the absence of serine, whil PMID:32845888
